TP73 human tf ARCHS4 coexpression
Homo sapiens, Enrichr library ARCHS4 TFs Coexp

Set type: genes whose expression correlates most with the named gene across public RNA-seq samples
Resource: http://amp.pharm.mssm.edu/archs4

Genes (299):
SIPA1L3, WFDC2, SDK1, FOXJ1, CFAP91, HYDIN, DRC1, DNAH2, CCDC170, MSMB, C11orf16, PLEKHG7, TMEM201, CABCOCO1, CFAP57, ABCA13, CHST8, FAM81B, MAST2, LRRC37A4P, DNAH9, CAPS, AGBL2, MUC5AC, MUC4,
RSPH4A, CELSR1, TRAF4, SARM1, NEURL1B, SCGB1A1, RAB36, GLB1L2, INCENP, CD164L2, RP11-1212A22.1, DCDC2B, RRAD, AGO2, DTHD1, PRR29, CCDC40, LDLRAD1, CAPN9, RP1, SPEN, RHBDL3, BPIFA1, APOBEC4, TMEM231,
LRRC10B, TUBA4B, SAXO4, ADH7, LOC102723475, RSPH1, ARHGAP39, LRRC18, DZIP1L, MS4A8, CIMIP1, ANKMY1, DNAH1, PRR12, DNAAF1, UBXN10, ZBTB7C, FAM27E3, CROCC2, RABL2A, DLEC1, DISP3, DUOX1, EYA2, CDH23,
NAV2, ECT2L, CFAP73, RP11-250H24.2, PIDD1, TEKT4, CCDC17, ROPN1L, C11orf97, KMT2B, SEC16A, CSMD2, RP11-119J18.1, LRRC46, SLC44A4, GSTA2, MTCL2, ZMIZ2, MAPK15, ERICH3, VWA3A, CELSR3, AC079753.4, POU2AF1, CFAP100,
CFAP46, CLXN, LRRC45, TJP3, TSPAN1, DYNLRB2, C1orf87, FANCA, MUC20, SLFN13, RAI1, KMT2D, SPAG17, KIF19, CCDC89, FAM216B, DNAI2, WDR90, CIBAR2, BAIAP2, MED25, MUC20P1, ALDH3A1, WNT9A, ALOX15,
DNAH3, PTPRU, C7orf57, HCFC1, DRC3, GOLGA2P5, CACNG5, PLXNB2, PLEKHS1, SPEF1, ODAD1, CCDC88C, ARHGAP33, WASH5P, SLC25A29, PKD1P1, CEP250, CFAP65, CRACDL, ALDH3B1, PRDX5, BPIFB1, MROH7, CFAP276, CIC,
SNTN, FAM27E2, MUC15, TMEM94, ZDHHC1, FZR1, CFAP44, IGSF9, OMG, TRPV4, CNGA4, CFAP126, ECRG4, DOT1L, KATNIP, CAPSL, EGLN1P1, SPAG6, SLPI, CCDC146, NHSL3, DHRS9, CCDC33, TEKT1, AQP3,
DNALI1, TPPP3, SETD1A, CXCL17, ZMYND10, DNAI3, CCDC180, SCNN1A, AQP5, LRRC23, CR392000.1, SDR16C6P, SPAG8, ATP2C2, MAB21L1, LRRC71, PAQR4, ODAD4, PRRC2B, ARMC3, TNFRSF8, C6orf118, WFDC6, DNAH10, AC026150.6,
ODAD2, CYP4B1, DNAH12, DRC7, FOXN4, ATXN2L, CASZ1, TEX101, IRF4, DENND6B, DNAI1, CCDC78, SAXO2, CYP2B7P, C21orf58, HOATZ, TTC29, NHLRC4, CCNO, PCP4L1, PIERCE1, SPATA18, CLIC6, CFAP70, CFAP157,
CETN2, RABL2B, FRMPD2, CIMIP2B, TSPAN19, CYP2F1, GAS2L2, CFAP90, HS3ST6, DNAH5, CDS1, ZBBX, RP11-467J12.4, MAP3K19, CROCC, ZNF585B, PAX9, DNAAF3, CDHR3, MROH9, TTLL9, PRDM8, AGR3, DYNC2I2, CFAP263,
PRRC2A, AMY1C, CACNG6, CHST9, CCDC190, POLE, DDX11, CIMAP3, STOML3, DNAH6, CFAP53, GOLGA2P7, CFAP184, SCGB3A1, ATN1, CFAP141, ANKRD66, CCDC60, CIMAP1B, BRD2, TMC4, CFAP52, WHRN, SYMPK, SF3A2,
IFT140, CFAP43, FCER2, WDR38, CFAP45, SRCAP, PSCA, CCDC187, SRD5A2, FHAD1, TMEM190, LRRC56, TUBB4B, TTLL10, CFAP77, NWD1, DNAAF8, MCIDAS, NCOR2, VWA3B, MORN5, SNX18P8, MKI67, ODAD3
